LCMT2 (Homo sapiens): relations recorded in curated interaction databases

LCMT2 interacts with ACTA2 (BioGRID) [PMID 33961781]; ACTN4 (IntAct/BioGRID) [PMID 25910212]; AP4M1 (IntAct/BioGRID) [PMID 26496610]; BAG5 (BioGRID) [PMID 33961781]; CCNJL (BioGRID) [PMID 26186194]; CCT2 (IntAct/BioGRID) [PMID 28514442]; CTBP2 (BioGRID) [PMID 30585266]; DNAJA2 (BioGRID) [PMID 33961781]; DNAJB4 (BioGRID) [PMID 33961781]; DNAJC7 (IntAct/BioGRID) [PMID 28514442, 33957083, 33961781]; FGL1 (IntAct/BioGRID) [PMID 26186194, 28514442, 33961781]; GARS1 (BioGRID) [PMID 26344197]; GDA (BioGRID) [PMID 26344197]; HNF4A (BIND) [PMID 14988562]; HSPA8 (BioGRID) [PMID 33961781]; IMPDH1 (IntAct/BioGRID) [PMID 28514442, 33961781]; NTRK1 (BioGRID) [PMID 25921289]; NUDCD3 (BioGRID) [PMID 33961781]; RNF123 (IntAct/BioGRID) [PMID 28514442, 33961781]; SNCA (IntAct/BioGRID) [PMID 26496610]; TARDBP (BioGRID) [PMID 26344197]; TKT (IntAct/BioGRID) [PMID 28514442, 33961781]; TUBA1A (BioGRID) [PMID 33961781]; UBA1 (BioGRID) [PMID 26344197]; UBAC1 (IntAct/BioGRID) [PMID 28514442, 33961781].
LCMT2 interacts with VPS26A (IntAct/BioGRID) [PMID 26496610]; ZBED1 (BioGRID) [PMID 33961781].